Organism: Homo sapiens
Source: Enrichr library Rummagene kinases
Set type: gene sets mined from supplementary tables of open-access papers
Resource: https://rummagene.com/

Genes (33):
- AR (androgen receptor)
- AURKB (aurora kinase B)
- BCOR (BCL6 corepressor)
- BTK (Bruton tyrosine kinase)
- CCND2 (cyclin D2)
- CDH1 (cadherin 1)
- CDKN2C (cyclin dependent kinase inhibitor 2C)
- CTCF (CCCTC-binding factor)
- DDR2 (discoidin domain receptor tyrosine kinase 2)
- EPHB4 (EPH receptor B4)
- FGF14 (fibroblast growth factor 14)
- FGFR4 (fibroblast growth factor receptor 4)
- GATA4 (GATA binding protein 4)
- HDAC1 (histone deacetylase 1)
- IKBKE (inhibitor of nuclear factor kappa B kinase subunit epsilon)
- JUN (Jun proto-oncogene, AP-1 transcription factor subunit)
- MAP3K1 (mitogen-activated protein kinase kinase kinase 1)
- MERTK (MER proto-oncogene, tyrosine kinase)
- MSH6 (mutS homolog 6)
- NBN (nibrin)
- NPM1 (nucleophosmin 1)
- PDGFRB (platelet derived growth factor receptor beta)
- POLD1 (DNA polymerase delta 1, catalytic subunit)
- PRKN (parkin RBR E3 ubiquitin protein ligase)
- PTEN (phosphatase and tensin homolog)
- RAD51D (RAD51 paralog D)
- RICTOR (RPTOR independent companion of MTOR complex 2)
- SF3B1 (splicing factor 3b subunit 1)
- SOX2 (SRY-box transcription factor 2)
- SYK (spleen associated tyrosine kinase)
- TENT5C (terminal nucleotidyltransferase 5C)
- TSC1 (TSC complex subunit 1)
- XRCC2 (X-ray repair cross complementing 2)

Set: PMC9169495-cd-21-0813 Supplementary Methods And Figures suppst1-st10.docx-11-ABL1 ABL1
Study: PMC9169495
